CSTF3 (Homo sapiens): relations recorded in curated interaction databases

CSTF3 interacts with AHSA1 (BioGRID) [PMID 35831314]; AR (BioGRID) [PMID 35785414]; ASH2L (DIP) [PMID 19136632]; ATF1 (BIND) [PMID 15806162]; ATF2 (BIND) [PMID 15546613]; ATG16L1 (BioGRID) [PMID 30196744]; BAG2 (BioGRID) [PMID 33961781]; BCL3 (BIND) [PMID 15829968]; BIRC3 (BioGRID) [PMID 30948266]; BMP1 (IntAct/BioGRID) [PMID 28514442, 33961781]; BRD4 (BioGRID) [PMID 32416067]; C1QL4 (IntAct/BioGRID) [PMID 28514442]; C9orf78 (BioGRID) [PMID 35241646]; CCNL2 (IntAct/BioGRID) [PMID 26186194, 28514442]; CD46 (BioGRID) [PMID 35831314]; CDC5L (IntAct/BioGRID) [PMID 20467437]; CDC73 (IntAct/DIP/BioGRID) [PMID 19136632]; CDK4 (IntAct) [PMID 17353931]; CDK9 (BioGRID) [PMID 26209609]; CELF1 (BioGRID) [PMID 29395067]; CEP170P1 (IntAct/BioGRID) [PMID 26496610]; CEP43 (BioGRID) [PMID 33961781]; CHUK (BIND) [PMID 15494311, 15808510]; CIT (BioGRID) [PMID 31586073]; CPSF1 (IntAct/DIP/BioGRID/HPRD) [PMID 7590244, 10669729, 19136632, 29395067].
CSTF3 interacts with CPSF2 (IntAct/DIP/BioGRID/HPRD) [PMID 10669729, 19136632, 36376892]; CPSF3 (IntAct/DIP/BioGRID/HPRD) [PMID 10669729, 19136632, 26496610]; CPSF4 (DIP) [PMID 19136632]; CPSF6 (BioGRID) [PMID 35271311]; CREB1 (BIND) [PMID 15806162]; CREBBP (BIND) [PMID 15808510]; CSTF1 (IntAct/BioGRID/HPRD) [PMID 10669729, 11459828, 26344197, 35177536, 35831314]; CSTF2 (IntAct/DIP/BioGRID/HPRD) [PMID 10669729, 19136632, 22939629, 26344197, 35177536]; CSTF2T (IntAct/BioGRID) [PMID 22939629, 26344197, 28514442, 33961781]; CTNNB1 (BIND) [PMID 15592430, 15829968]; CTR9 (DIP) [PMID 19136632]; CUL3 (IntAct/BioGRID) [PMID 21145461]; CUL7 (BioGRID) [PMID 24711643]; CYP1A1 (IntAct/BioGRID) [PMID 26186194, 28514442]; DAG1 (BioGRID) [PMID 35831314]; DAPK3 (IntAct/BioGRID) [PMID 30021884]; DCPS (BioGRID) [PMID 29478914]; DDA1 (BioGRID) [PMID 37689310]; DLD (IntAct/BioGRID) [PMID 29128334]; DLGAP1-AS2 (BioGRID) [PMID 36376892]; DST (IntAct/BioGRID) [PMID 30021884]; E2F1 (BIND) [PMID 11799067, 15574337]; E2F2 (BIND) [PMID 15574337]; E2F3 (BIND) [PMID 15574337]; E2F4 (BIND) [PMID 11799067, 15525513, 15782160].
CSTF3 interacts with EGFR (BioGRID) [PMID 28065597]; ELAVL1 (BioGRID) [PMID 29395067]; ELK1 (BIND) [PMID 15806162]; EP300 (BIND/BioGRID) [PMID 15494311, 33742100]; ERBB2 (BIND) [PMID 15380516]; ERCC3 (BIND) [PMID 15893730]; ESR1 (BIND/IntAct/BioGRID) [PMID 15808510, 31527615]; ESR2 (BioGRID) [PMID 29509190]; ESX1 (BIND) [PMID 15897875]; FAF1 (BioGRID) [PMID 28443643]; FAIM (BioGRID) [PMID 35831314]; FBXO32 (BioGRID) [PMID 33462405]; FEM1A (BioGRID) [PMID 33961781]; FIP1L1 (IntAct/DIP/BioGRID) [PMID 14749727, 19136632, 26496610]; FZR1 (BioGRID) [PMID 33306668]; GAPDH (BioGRID) [PMID 22939629]; GTF2B (BIND) [PMID 15897875]; GTF2E2 (IntAct/BioGRID) [PMID 28514442, 33961781]; H3-4 (BIND) [PMID 15494311]; H3C1 (IntAct/BioGRID) [PMID 29568061]; H3C10 (IntAct/BioGRID) [PMID 29568061]; H3C11 (IntAct/BioGRID) [PMID 29568061]; H3C12 (IntAct/BioGRID) [PMID 29568061]; H3C2 (IntAct/BioGRID) [PMID 29568061]; H3C3 (IntAct/BioGRID) [PMID 29568061].
CSTF3 interacts with H3C4 (IntAct/BioGRID) [PMID 29568061]; H3C6 (IntAct/BioGRID) [PMID 29568061]; H3C7 (IntAct/BioGRID) [PMID 29568061]; H3C8 (IntAct/BioGRID) [PMID 29568061]; HDAC3 (BIND) [PMID 15494311, 15829968]; HDDC3 (BioGRID) [PMID 33961781]; HECW2 (BioGRID) [PMID 24163370]; HNF4A (BIND) [PMID 14988562]; HNRNPA1 (BioGRID) [PMID 22446626]; HNRNPL (BioGRID) [PMID 28611215]; HSPA2 (BioGRID) [PMID 33961781]; HSPA8 (IntAct/BioGRID) [PMID 28514442, 32687490]; IFI35 (BIND) [PMID 15380516]; IKBKB (BIND) [PMID 15494311]; IKBKE (IntAct) [PMID 17353931]; ITGB4 (BioGRID) [PMID 35831314]; JUN (BIND) [PMID 15546613, 15806162]; KAT5 (BIND) [PMID 15829968]; KIF14 (BioGRID) [PMID 31586073]; KLF2 (BIND) [PMID 15735666]; KLHL20 (BioGRID) [PMID 33961781]; KMT2C (DIP) [PMID 19136632]; LEO1 (DIP) [PMID 19136632]; LMBR1L (BioGRID) [PMID 31073040]; LRRK2 (IntAct) [PMID 31046837].
CSTF3 interacts with MACROD1 (BioGRID) [PMID 25735744]; MAP3K1 (BIND) [PMID 15829968]; MAX (BIND) [PMID 12808131]; MBD1 (BIND) [PMID 14633992]; MBD2 (BIND) [PMID 14633992]; MBD3 (BIND) [PMID 14633992]; MECP2 (BIND) [PMID 14633992]; MED1 (BIND) [PMID 15989967]; MEN1 (BioGRID) [PMID 35850772]; MFAP4 (BioGRID) [PMID 33961781]; MIR128-2 (BioGRID) [PMID 28431233]; MIR138-2 (BioGRID) [PMID 28431233]; MIR15B (BioGRID) [PMID 28431233]; MIR19A (BioGRID) [PMID 28431233]; MIR19B1 (BioGRID) [PMID 28431233]; MIR21 (BioGRID) [PMID 28431233]; MIR92A2 (BioGRID) [PMID 28431233]; MIRLET7A3 (BioGRID) [PMID 28431233]; MIRLET7F2 (BioGRID) [PMID 28431233]; MIRLET7G (BioGRID) [PMID 28431233]; MIRLET7I (BioGRID) [PMID 28431233]; MMUT (BioGRID) [PMID 35831314]; MYC (BIND) [PMID 12808131, 15856024]; MYCN (BIND) [PMID 15660126]; MYO6 (IntAct/BioGRID) [PMID 30021884].
CSTF3 interacts with NCOA3 (BIND) [PMID 15808510]; NCOR1 (BIND) [PMID 15829968]; NCOR2 (BIND) [PMID 15494311]; NFKB1 (BIND) [PMID 15494311, 15829968]; NPM1 (IntAct) [PMID 21822216]; NTRK1 (BioGRID) [PMID 25921289]; NUDCD2 (BioGRID) [PMID 32665550]; NUPR1 (BioGRID) [PMID 32780723]; ORC2 (BIND) [PMID 15910003]; P4HA1 (BioGRID) [PMID 33961781]; PABPC1 (BioGRID) [PMID 26344197]; PABPC3 (BioGRID) [PMID 26344197]; PAF1 (DIP) [PMID 19136632]; PAPOLA (BioGRID) [PMID 26344197]; PAPOLB (BioGRID) [PMID 26344197]; PARN (BioGRID) [PMID 29395067]; PIAS2 (BIND) [PMID 15580267]; PLEKHA4 (BioGRID) [PMID 31091453]; POLR2A (BIND/BioGRID) [PMID 9002523, 10454562, 11459828, 15565158, 15808510, 15829968 and 1 more]; PRKN (BioGRID) [PMID 35256949, 35509820]; PRPH2 (BioGRID) [PMID 33961781]; RB1 (BIND) [PMID 15716956]; RBBP5 (DIP) [PMID 19136632]; RBBP6 (BioGRID) [PMID 25319826]; RBL2 (BIND) [PMID 15525513].
CSTF3 interacts with RBM14 (BioGRID) [PMID 35271311]; RECQL4 (BioGRID) [PMID 29229926]; RELA (BIND) [PMID 15494311, 15652748, 15660126]; RNPS1 (IntAct/BioGRID) [PMID 26496610]; RUVBL1 (BIND) [PMID 15829968]; RUVBL2 (BIND) [PMID 15829968]; SCARNA22 (BioGRID) [PMID 22751105]; SEPHS1 (BioGRID) [PMID 35831314]; SERBP1 (BioGRID) [PMID 33961781]; SERPINB13 (BIND) [PMID 15829968]; SLBP (BioGRID) [PMID 27203182]; SLCO1A2 (BioGRID) [PMID 28514442, 33961781]; SMG7 (BioGRID) [PMID 29395067]; SNRNP40 (BioGRID) [PMID 37689310]; SNRNP70 (BioGRID) [PMID 29802200]; SNW1 (IntAct/BioGRID) [PMID 20467437]; SP1 (BIND) [PMID 11988536]; SQSTM1 (BioGRID) [PMID 30581152]; SRF (BIND) [PMID 15806162]; SSU72 (IntAct/BioGRID) [PMID 27880917]; STAU1 (BioGRID) [PMID 30948266]; STIP1 (BioGRID) [PMID 33239621]; SYMPK (IntAct/DIP/BioGRID/HPRD) [PMID 10669729, 19136632, 26496610, 29395067, 35831314]; SYT6 (BioGRID) [PMID 33961781]; TAB2 (BIND) [PMID 15829968].
CSTF3 interacts with TAF1 (BIND) [PMID 15899964, 15988478]; TBK1 (BioGRID) [PMID 37506885]; TGM1 (BioGRID) [PMID 33961781]; TIMMDC1 (BioGRID) [PMID 33961781]; TNIP2 (BioGRID) [PMID 27609421]; TOP1 (BioGRID) [PMID 35271311]; TP53BP1 (IntAct/BioGRID) [PMID 29656893]; TRIM25 (BioGRID) [PMID 29117863]; TRIM67 (BioGRID) [PMID 36215168]; UBAC1 (IntAct) [PMID 31413325]; UBE2D1 (BIND) [PMID 15494311]; UNC13D (BioGRID) [PMID 35831314]; UNK (BioGRID) [PMID 25737280]; VHL (IntAct/BioGRID) [PMID 17353931]; WIF1 (BioGRID) [PMID 33961781]; WWOX (BioGRID) [PMID 24550385]; XPO1 (BioGRID) [PMID 26344197]; XRCC5 (BIND) [PMID 15910003]; YWHAE (BIND) [PMID 15494311]; ZBTB10 (BioGRID) [PMID 30629181]; ZBTB17 (BIND) [PMID 15856024]; ZBTB33 (BIND) [PMID 15543138]; ZRANB1 (BioGRID) [PMID 35944360].
CSTF3 is in a complex with BARD1 (CORUM) [PMID 10477523]; BRCA1 (CORUM) [PMID 10477523]; CPSF1 (CORUM) [PMID 10669729]; CPSF2 (CORUM) [PMID 10669729]; CPSF3 (CORUM) [PMID 10669729]; CSTF1 (IntAct/CORUM) [PMID 10477523, 10669729, 14681455, 24957598, 29186539, 35177536]; CSTF2 (IntAct/CORUM) [PMID 10477523, 10669729, 14681455, 29186539, 35177536]; CSTF2T (IntAct) [PMID 10669729, 14681455, 24957598, 29186539, 35177536]; SYMPK (CORUM) [PMID 10669729].